Organism: Mus musculus
Source: Gene Ontology annotations
Aspect: biological process
Evidence codes: IBA biological aspect of ancestor; IEA electronic annotation; IMP mutant phenotype; ISO sequence orthology; ISS sequence or structural similarity

Genes annotated directly (11):
- Cenpa (centromere protein A): involved in, IBA; IEA; ISO
- Cenpc1 (centromere protein C1): involved in, IEA; ISS; IBA; ISO
- Cenpe (centromere protein E): involved in, ISO
- Cenpt (centromere protein T): involved in, IEA; ISS; ISO
- Cenpv (centromere protein V): acts upstream of or within, IMP PMID:34764261
- Cenpw (centromere protein W): involved in, IEA; ISS; IBA; ISO
- Dlgap5 (DLG associated protein 5): involved in, IBA
- H3f3c (H3 histone, family 3C): involved in, IBA
- Mis12: involved in, ISS; IBA; IEA; ISO
- Pogz (pogo transposable element with ZNF domain): involved in, ISS; ISO
- Sugt1 (SGT1, suppressor of G2 allele of SKP1 (S. cerevisiae)): acts upstream of or within, IMP PMID:32483152 | involved in, ISS; IEA; ISO

Genes annotated directly: involved in, IEA (4):
- Cenph (centromere protein H)
- Cenpk (centromere protein K)
- Cenpo (centromere protein O)
- Cenpx (centromere protein X)

Further genes annotated to more specific terms (10):
Cenpi, Cenpn, Cenpp, Hjurp, Itgb3bp, Kntc1, Mis18a, Mis18bp1, Nasp, Oip5

GO term: kinetochore assembly
The aggregation, arrangement and bonding together of a set of components to form the kinetochore, a multisubunit complex that is located at the centromeric region of DNA and provides an attachment point for the spindle microtubules.
Identifier: GO:0051382
Parent terms: is a kinetochore organization; is a protein-containing complex assembly; is a membraneless organelle assembly
Child terms with annotated genes: CENP-A containing chromatin assembly (10); protein localization to kinetochore involved in kinetochore assembly (1)
